Organism: Homo sapiens
Source: KEA3, ARCHS4.coexp library
Content: genes co-expressed with the kinase across public RNA-seq samples

Co-expressed genes (300):
ITGAX, NPC2, SLCO2B1, NCF4, SIGLEC1, TOLLIP, GNAI2, CD4, RILP, TLR2, MYO1F, CHCHD2, TM4SF19, B4GAT1, AP2S1, CMKLR1, LILRB5, TMEM51, ZYX, PIK3R5, IFNGR2, PLEKHO1, SIGLEC7, PI4K2A, COX5A,
CD63, TPRA1, YIF1A, CYTH4, GLMP, PSAP, GPX1, LRRC25, LST1, CDK2AP2, TMEM37, TSPAN4, COPE, TWF2, NEK6, TPP1, MCOLN1, AURKAIP1, CSF1R, CD68, CTSB, CCR5, LAPTM5, CYBB, MGAT1,
MRC1, CTSD, NAGK, GRN, CYP27A1, HEXA, MPC2, BRMS1, SLC16A3, IGFLR1, MRPL11, UNC93B1, NFKBIE, ENG, LHFPL2, ECH1, MMP9, EFHD2, NR1H4, OSCAR, LRPAP1, EIF6, LACC1, PLA2G7, PPP1CA,
SCAND1, ADAP2, SPHK1, GNS, IRF5, ACP5, TYMP, LGALS9, NR1H3, HSD17B10, CD163, PRELID1, EMILIN2, RAB7B, AGT, MSRB1, HCK, CD84, CLIC1, ADRM1, RASAL1, STUB1, EEPD1, SLC7A10, ABHD12,
SLC25A33, SLC2A8, AGPAT2, GCHFR, LIMK1, LILRB4, NCF2, CREG1, HGD, PLBD1, NDUFAF3, PLEKHM2, NPL, ABR, ASGR2, SEC13, FUOM, ADA2, MRAS, CPVL, GLTPD2, AIP, CYBA, C1QC, ETFB,
NAPA, SPI1, LPL, RIN3, CEBPA, SLAMF8, TIMM17B, ARAP1, SEMA6B, PSPH, SIRPA, PRKCD, APOC1, PPT1, COCH, SDF2L1, ATP6V1B2, S100A4, LIPA, FERMT3, SDC2, KIAA0930, DEF8, NLRC4, LAMTOR4,
AIF1, FTH1, TBXAS1, FCER1G, ICAM1, SPP1, CLEC5A, ITGB2, SIGLEC9, ZNF385A, HNMT, ATP6V1F, OAZ1, GAS7, CD209, APOBR, TOM1, GPNMB, SLC25A1, DTYMK, FTL, RPS19BP1, MERTK, TCIRG1, C5AR1,
ITGAM, FUCA2, ARPC4, COPRS, CD300LB, TM4SF5, HPCAL1, LMAN2, CORO1B, FUCA1, METRNL, DNPH1, RBP4, LACTB, CD180, DAGLA, UQCRC1, PLEKHO2, RCE1, TBCB, LILRB1, NDUFS8, MYDGF, PLAUR, AGMAT,
BID, ATP6V0B, CAPG, ATP6V0C, HMOX1, APOC4-APOC2, TNFSF13, RNASE1, GNG5, HOMER3, GM2A, PTAFR, PPM1M, RHOG, RNH1, PPP4C, APOE, SLC37A2, VSIG4, GNPTG, MAFB, HINT2, GPX4, PLD3, CXCL16,
C1QA, RAB5C, TMEM147, LGMN, CD14, EBP, GABARAP, LAIR1, FGR, RENBP, GPR68, SLC49A3, LILRB2, PC, SCO2, IFI30, HK3, PLCB2, FCGRT, RNF130, STAB1, SLC15A3, TNFRSF1B, PSPHP1, CTSZ,
DBI, ATP6AP1, PSMA7, IGSF6, GPX1P1, CCR1, TYROBP, PHPT1, OCSTAMP, SLC7A7, PILRA, HLX, NFAM1, RPS6KA1, MSR1, HEXB, GSN, RNASE6, MAN2B1, ACAA1, CD163L1, APOA2, CTSS, AMBP, BRI3,
CEBPB, ABCD1, AIFM2, CTSA, CAPZB, NRROS, KCNAB2, GAMT, SLC43A2, CST3, CHI3L1, RNASEK, ARRB2, TREM2, NINJ1, MGLL, FOLR2, FPR3, PEPD, GUK1, ITPA, FAM20C, NAGA, LILRA6, HSD17B14

Kinase: CAMK1 (calcium/calmodulin dependent protein kinase I)
